Organism: Rattus norvegicus
Source: Alliance of Genome Resources disease annotations
Evidence codes: IEA electronic annotation

Associated genes (1):
- Ifngr1 (interferon gamma receptor 1): implicated via orthology, IEA based on IFNGR1 (Hsa)

Disease: immunodeficiency 27A
A primary immunodeficiency disease characterized by high circulating levels of IFNG, failure of cellular responses to IFNG, and early and often fatal mycobacterial infections that has material basis in homozygous or compound heterozygous mutation in the IFNGR1 gene on chromosome 6q23.3.
Identifier: DOID:0111955
Synonyms: autosomal recessive mendelian susceptibility to mycobacterial diseases due to partial IFNgammaR1 deficiency; autosomal recessive mendelian susceptibility to mycobacterial diseases due to partial interferon gamma receptor 1 deficiency; autosomal recessive MSMD due to partial IFNgammaR1 deficiency; autosomal recessive MSMD due to partial interferon gamma receptor 1 deficiency; IFNGR1 DEFICIENCY, AUTOSOMAL RECESSIVE; IMD27A
Parent terms: is a autosomal recessive disease; is a primary immunodeficiency disease; is a Nontuberculous Mycobacterium Infections
